Compounds and their targets, DGIdb
Organism: Homo sapiens
Each line gives the genes, then the name.

MMP2 (DTC) -> OBOVATAL
MMP2 (TTD) -> RO-26-2853
MMP2 (TTD); MMP3 (TTD) -> PMID29130358-Compound-Figure10(2a)
MMP2 (TTD); MMP9 (TTD) -> PMID29130358-Compound-Figure13(4)
MMP2 (TTD); MMP9 (TTD) -> PMID29130358-Compound-SB-3CT
MMP2 (TTD); MMP9 (TTD) -> PMID29130358-Compound-LonimacranthoideVII
MMP2 (TTD); TYR (TTD) -> PMID29130358-Compound-Figure11(3)
MMP2 (TTD, TdgClinicalTrial); MMP9 (TdgClinicalTrial) -> INCYCLINIDE
MMP2 (inhibitor; GuideToPharmacology) -> TANOMASTAT
MMP2 (inhibitor; GuideToPharmacology) -> ARP100
MMP2 (inhibitor; GuideToPharmacology); MMP9 (inhibitor; GuideToPharmacology) -> SB-3CT
MMP2 (inhibitor; GuideToPharmacology); MMP9 (inhibitor; GuideToPharmacology); MMP14 (inhibitor; GuideToPharmacology) -> (R)-ND-336
MMP3 (DTC); CASP1 (DTC) -> BERKELEYTRIONE
MMP3 (DTC); CASP1 (DTC) -> BERKELEYACETAL B
MMP3 (inhibitor; GuideToPharmacology) -> UK-356618
MMP7 (inhibitor; GuideToPharmacology) -> RS 39066
MMP8 (TdgClinicalTrial) -> DOXYCYKLIN
MMP8 (inhibitor; GuideToPharmacology) -> ONO-4817
MMP8 (inhibitor; GuideToPharmacology); MMP10 (inhibitor; GuideToPharmacology); MMP13 (inhibitor; GuideToPharmacology) -> MMP13 TRACER  [18F]5J
MMP9 (DTC) -> CARBOXYLATED GLUCOSAMINE
MMP9 (PharmGKB); PRSS1 (TTD); MMP2 (PharmGKB) -> ULINASTATIN
MMP9 (TTD) -> DX-2802
MMP9 (TTD) -> DP-B99
MMP9 (TTD) -> PMID29130358-Compound-Figure17(13)
MMP9 (TdgClinicalTrial); MMP2 (TdgClinicalTrial) -> TST10088
MMP9 (TdgClinicalTrial); VEGFA (TdgClinicalTrial); MMP2 (TdgClinicalTrial) -> SHARK CARTILAGE EXTRACT AE-941
MMP9 (antibody, inhibitor; ChEMBL, GuideToPharmacology, TTD) -> ANDECALIXIMAB
MMP9 (inhibitor; ChEMBL); MMP12 (inhibitor; ChEMBL) -> AZD-1236
MMP9 (inhibitor; GuideToPharmacology) -> COMPOUND 1A [PMID: 15055993]
MMP9 (inhibitor; GuideToPharmacology); MMP12 (inhibitor; GuideToPharmacology) -> AZD1236
MMP9 (vaccine; TALC); MMP2 (vaccine; TALC) -> S-3304
MMUT (TTD); ABCB1 (PharmGKB) -> HYDROXOCOBALAMIN
MOBP (PharmGKB) -> CREATINE
MOCS1 (PharmGKB, TTD); XDH (TTD) -> FOSDENOPTERIN
MOGAT2 (inhibitor; GuideToPharmacology) -> BMS-963272
MOGAT2 (inhibitor; GuideToPharmacology) -> BMS-986172
MPHOSPH8 (DTC) -> T-1032
MPHOSPH8 (DTC); BLM (DTC); NPSR1 (DTC) -> METHOCTRAMINE HYDROCHLORIDE
MPHOSPH8 (DTC); EHMT2 (DTC) -> GYKI-52895
MPHOSPH8 (DTC); KDM4E (DTC) -> CEPHALOSPORIN C ZINC SALT
